Organism: Xenopus tropicalis
Source: Gene Ontology annotations
Aspect: cellular component
Evidence codes: IBA biological aspect of ancestor

Genes annotated directly (1):
- map9: is active in, IBA

GO term: astral microtubule
Any of the spindle microtubules that radiate in all directions from the spindle poles and are thought to contribute to the forces that separate the poles and position them in relation to the rest of the cell.
Identifier: GO:0000235
Parent terms: is a spindle microtubule; is a cytoplasmic microtubule; part of aster
